Organism: Homo sapiens
Source: Harmonizome dataset Pathway Commons Protein-Protein Interactions
Set type: interacting protein
Association: protein-protein associations from low-throughput or high-throughput protein-protein interaction data
Measurement: association by data aggregation

Genes (31):
- PRPF40A (pre-mRNA processing factor 40A)
- ERG28 (ergosterol biosynthesis 28 homolog)
- RIF1 (replication timing regulatory factor 1)
- TP53 (tumor protein p53)
- XRCC6 (X-ray repair cross complementing 6)
- GZMB (granzyme B)
- MED31 (mediator complex subunit 31)
- ZHX1 (zinc fingers and homeoboxes 1)
- PLEKHM1 (pleckstrin homology and RUN domain containing M1)
- COPS6 (COP9 signalosome subunit 6)
- BRD7 (bromodomain containing 7)
- TLE1 (TLE family member 1, transcriptional corepressor)
- LRIF1 (ligand dependent nuclear receptor interacting factor 1)
- TUBB2A (tubulin beta 2A class IIa)
- IGSF8 (immunoglobulin superfamily member 8)
- GBP2 (guanylate binding protein 2)
- GDF9 (growth differentiation factor 9)
- UNC119 (unc-119 lipid binding chaperone)
- IGSF21 (immunoglobin superfamily member 21)
- CDK2 (cyclin dependent kinase 2)
- CD81 (CD81 molecule)
- SETDB1 (SET domain bifurcated histone lysine methyltransferase 1)
- CASP4 (caspase 4)
- GAPDH (glyceraldehyde-3-phosphate dehydrogenase)
- RBM48 (RNA binding motif protein 48)
- UBR1 (ubiquitin protein ligase E3 component n-recognin 1)
- ECH1 (enoyl-CoA hydratase 1)
- EEF1A1 (eukaryotic translation elongation factor 1 alpha 1)
- CRMP1 (collapsin response mediator protein 1)
- UBC (ubiquitin C)
- CCDC90B (coiled-coil domain containing 90B)

Gene list: SERPINB9
serpin peptidase inhibitor, clade B (ovalbumin), member 9. This gene encodes a member of the serine protease inhibitor family which are also known as serpins. The encoded protein belongs to a subfamily of intracellular serpins. This protein inhibits the activity of the effector molecule granzyme B. Overexpression of this protein may prevent cytotoxic T-lymphocytes from eliminating certain tumor cells. A pseudogene of this gene is found on chromosome 6. [provided by RefSeq, Mar 2012] (NCBI Entrez Gene Database, 5272)
Link: http://www.ncbi.nlm.nih.gov/gene/5272
